Disease: obstructive jaundice
Species: Rattus norvegicus
Database: Alliance of Genome Resources disease annotations
Description: A cholestasis characterized by yellowish pigmentation of the skin and sclera due to high bilirubin levels resulting from biliary tract obstruction.
Identifier: DOID:13603
Synonyms: cholestatic jaundice; cholestatic jaundice syndrome; mechanical jaundice; obstructive hyperbilirubinemia
Parent terms: is a cholestasis; is a Jaundice
Child terms with annotated genes: hereditary spherocytosis (16)
Evidence codes: IDA direct assay; IEP expression pattern

Associated genes (11):
- Adm (adrenomedullin): marker, IEP PMID:20132852
- Alb (albumin): marker, IEP PMID:9161836
- Ccl2 (C-C motif chemokine ligand 2): implicated, IDA PMID:15573249
- Cd14 (CD14 molecule): marker, IEP PMID:25093541
- Cfh (complement factor H): marker, IEP PMID:20132852
- Gpt (glutamic--pyruvic transaminase): marker, IEP PMID:9161836
- Hmgb1 (high mobility group box 1): marker, IEP PMID:21737101
- Irf5 (interferon regulatory factor 5): marker, IEP PMID:21737101
- Lbp (lipopolysaccharide binding protein): marker, IEP PMID:25093541
- Pcna (proliferating cell nuclear antigen): marker, IEP PMID:12917765
- Ucp2 (uncoupling protein 2): marker, IEP PMID:19632092

Further genes annotated to more specific terms (16):
- Add2 (adducin 2)
- Ank1 (ankyrin 1)
- Epb42 (erythrocyte membrane protein band 4.2)
- Klf1 (KLF transcription factor 1)
- Slc4a1 (solute carrier family 4 member 1 (Diego blood group))
- Slc4a10 (solute carrier family 4 member 10)
- Slc4a11 (solute carrier family 4 member 11)
- Slc4a2 (solute carrier family 4 member 2)
- Slc4a3 (solute carrier family 4 member 3)
- Slc4a4 (solute carrier family 4 member 4)
- Slc4a5 (solute carrier family 4 member 5)
- Slc4a7 (solute carrier family 4 member 7)
- Slc4a8 (solute carrier family 4 member 8)
- Slc4a9 (solute carrier family 4 member 9)
- Spta1 (spectrin, alpha, erythrocytic 1)
- Sptb (spectrin, beta, erythrocytic)
